# amblyopia

Organism: Drosophila melanogaster
Source: Alliance of Genome Resources disease annotations
Evidence codes: IEA electronic annotation

An eye disease that is characterized by poor vision in one eye resulting from the brain failing to process inputs from one eye and over time favors the other eye. The weaker or lazy eye often wanders inward or outward.

Associated genes (3):
- vn (vein): marker via orthology, IEA based on Nrg1 (Rno)
- Egfr (Epidermal growth factor receptor): marker via orthology, IEA based on Erbb2 (Rno), Erbb3 (Rno), Erbb4 (Rno)
- srl (spargel): marker via orthology, IEA based on Ppargc1a (Rno)

Identifier: DOID:10376
Synonyms: amblyopias; Anisometropic Amblyopia; anisometropic amblyopias; Developmental Amblyopia; Developmental Amblyopias; lazy eye
Parent terms: is a eye disease; is a Vision Disorders; is a brain disease
